Organism: Homo sapiens
Source: miEAA, miRTarBase mature

microRNAs (1):
hsa-miR-335-5p

microRNA set: DEFB132
